GO term: alpha1-adrenergic receptor activity
Species: Caenorhabditis elegans
Database: Gene Ontology annotations
Description: Combining with epinephrine or norepinephrine to initiate a change in cell activity via activation of a G protein, with pharmacological characteristics of alpha1-adrenergic receptors; the activity involves transmitting the signal to the Gq alpha subunit of a heterotrimeric G protein.
Identifier: GO:0004937
Synonyms: alpha1 adrenoceptor
Parent terms: is a alpha-adrenergic receptor activity
Aspect: molecular function
Evidence codes: IBA biological aspect of ancestor

Genes annotated directly (1):
- ser-5 (G-protein coupled receptors family 1 profile domain-containing protein): enables, IBA
